Organism: Homo sapiens
Source: Rat Genome Database disease ontology annotations
Evidence codes: IAGP association of genotype and phenotype

Genes annotated directly (6):
- ALPL (alkaline phosphatase, biomineralization associated): IAGP from ClinVar PMID:17576681
- FGFR3 (fibroblast growth factor receptor 3): IAGP from ClinVar PMID:11157491
- COL2A1 (collagen type II alpha 1 chain): IAGP from ClinVar; IAGP from ClinVar PMID:15054848; IAGP from ClinVar PMID:17078022
- COL1A2 (collagen type I alpha 2 chain): IAGP from ClinVar
- C2CD3 (C2 domain containing 3 centriole elongation regulator): IAGP from ClinVar PMID:25741868
- IHH (Indian hedgehog signaling molecule): IAGP from ClinVar PMID:25741868

Disease: micromelia
This developmental disease results in the presence of abnormally small extremities.
Identifier: DOID:9003004
Synonyms: nanomelia; smaller or shorter than typical limbs
Parent terms: is a bone development disease
